Organism: Saccharomyces cerevisiae S288C
Source: Saccharomyces Genome Database phenotype annotations

Genes whose perturbation gives this phenotype (16):
- ASH1 (DNA-binding transcription repressor ASH1): overexpression, classical genetics, increased resistance to AZC (using an MIC50 for the wt parent) in a strain induced to form heritable PMID:42263676
- CHS5 (Chs5p): null, classical genetics, significant increase in resistance to proline analog azetidine-2-carboxylate PMID:33978245
- GRR1 (SCF ubiquitin ligase complex subunit GRR1): null, classical genetics, leucine-supplemented SD medium PMID:15314160
- LST4 (Lst4p): unspecified, classical genetics PMID:9409822; null, classical genetics, minimal ammonia PMID:16641373; null, classical genetics, minimal urea PMID:16641373
- LST7 (Lst7p): unspecified, classical genetics PMID:9409822
- LST8 (TOR complex subunit LST8): unspecified, classical genetics PMID:9409822
- MGA1 (Mga1p): overexpression, classical genetics, increased resistance to AZC (using an MIC50 for the wt parent) in a strain induced to form heritable PMID:42263676
- MRPL10 (mitochondrial 54S ribosomal protein uL15m MRPL10): null, classical genetics, increased resistance to AZC (using an MIC50 for the wt parent) in the null mutant PMID:42263676
- POL32 (DNA polymerase delta subunit POL32): overexpression, classical genetics, increased resistance to AZC (using an MIC50 for the wt parent) in a strain induced to form heritable PMID:42263676
- PRO1 (glutamate 5-kinase): activation, homozygous diploid PMID:27672730
- RPN11 (proteasome regulatory particle lid subunit RPN11): overexpression, classical genetics PMID:17387467; gain of function, classical genetics PMID:19170243
- SEC13 (GTPase-activating protein SEC13): conditional, classical genetics, permissive temperature (24°C) PMID:9409822
- SHR3 (Shr3p): null, classical genetics PMID:9409822
- SSY1 (Ssy1p): null, classical genetics, significant increase in resistance to proline analog azetidine-2-carboxylate PMID:33978245
- UBX7 (Ubx7p): overexpression, classical genetics, increased resistance to AZC (using an MIC50 for the wt parent) in a strain induced to form heritable PMID:42263676
- YCK3 (casein kinase YCK3): overexpression, classical genetics, increased resistance to AZC (using an MIC50 for the wt parent) in a strain induced to form heritable PMID:42263676

Phenotype: resistance to chemicals: increased (azetidine-2-carboxylic acid)
Parent terms: is a resistance to chemicals: increased
